Organism: Danio rerio
Source: Alliance of Genome Resources disease annotations
Evidence codes: IEA electronic annotation

Associated genes (2):
- anxa11a (annexin A11a): implicated via orthology, IEA based on ANXA11 (Hsa)
- anxa11b (annexin A11b): implicated via orthology, IEA based on ANXA11 (Hsa)

Disease: inclusion body myopathy and brain white matter abnormalities
An inclusion body myopathy with Paget disease of bone and frontotemporal dementia that is characterized by proximal limb girdle muscle weakness affecting the lower and upper limbs and resulting in gait difficulties and scapular winging and that has material basis in heterozygous mutation in the ANXA11 gene on chromosome 10q22.
Identifier: DOID:0081121
Synonyms: IBMWMA; MSP6; multisystem proteinopathy 6
Parent terms: is a autosomal dominant disease; is a inclusion body myopathy with Paget disease of bone and frontotemporal dementia; is a Leukoencephalopathies
